Organism: Homo sapiens
Source: Gene Ontology annotations
Aspect: biological process
Evidence codes: IDA direct assay; IEA electronic annotation

Genes annotated directly (2):
- NECTIN2 (nectin cell adhesion molecule 2): involved in, IDA PMID:15039383; IEA
- PVR (PVR cell adhesion molecule): involved in, IDA PMID:15039383; IEA

GO term: susceptibility to T cell mediated cytotoxicity
The process of causing a cell to become susceptible to T cell mediated cytotoxicity.
Identifier: GO:0060370
Parent terms: is a positive regulation of T cell mediated cytotoxicity
